Organism: Homo sapiens
Source: Gene Ontology annotations
Aspect: molecular function
Evidence codes: IBA biological aspect of ancestor; IDA direct assay; IEA electronic annotation

Genes annotated directly (1):
- TMEM94 (transmembrane protein 94): enables, IDA (has input magnesium(2+); has target start location cytosol; has target end location endoplasmic reticulum lumen) PMID:38513662; IBA; IEA

GO term: P-type magnesium transporter activity
Enables the transfer of a solute or solutes from one side of a membrane to the other according to the reaction: ATP + H2O + Mg2+(out) = ADP + phosphate + Mg2+(in).
Identifier: GO:0015444
Synonyms: magnesium importing ATPase activity
Parent terms: is a magnesium ion transmembrane transporter activity; is a P-type ion transporter activity; is a ATPase-coupled monoatomic cation transmembrane transporter activity
